Organism: Homo sapiens
Source: Human Phenotype Ontology gene annotations

Genes with this phenotype in their diseases (1):
- GRHPR: primary hyperoxaluria type 2 (OMIM:260000)

Phenotype: Reduced hepatic glyoxylate reductase activity
Activity of glyoxylate reductase/hydroxypyruvate reductase (GRHPR; EC 1.1.1.79) in liver below the lower limit of normal.
Identifier: HP:6000638
Synonyms: Reduced hepatic hydroxypyruvate reductase activity
Parent terms: is a Abnormal liver enzyme activity or concentration
